Organism: Saccharomyces cerevisiae S288C
Source: Saccharomyces Genome Database phenotype annotations

Genes whose perturbation gives this phenotype (1):
- PMR1 (Ca(2+)/Mn(2+)-transporting P-type ATPase PMR1): null, classical genetics, SCGlycerol PMID:30934859

Phenotype: resistance to chemicals: increased (artesunate)
Parent terms: is a resistance to chemicals: increased
